Organism: Rattus norvegicus
Source: Rat Genome Database Pathway Ontology annotations
Evidence codes: ISO sequence orthology

Genes annotated directly: ISO from SMPDB (21):
Col1a1 F10 F11 F12 F13a1 F13b F2 F3 F5 F7 F8 F9 Fga Fgb Fgg Ggcx Klkb1 Plat Plg Serpinc1 Vkorc1

Pathway: fondaparinux pharmacodynamics pathway
The pathway of fondaparinux-target interaction and of the biochemical or physiological responses to drug. Fondaparinux is a synthetic pentasaccharide factor Xa inhibitor. Genetic variations can cause differences in the response of the organism to the drug.
Identifier: PW:0002437
Parent terms: is a fondaparinux drug pathway
